Gene list: endodeoxyribonuclease activity, producing 5'-phosphomonoesters
Species: Homo sapiens
Database: Harmonizome dataset GO Molecular Function Annotations 2015
Description: Catalysis of the hydrolysis of ester linkages within deoxyribonucleic acids by creating internal breaks to yield 5'-phosphomonoesters. (Gene Ontology, GO_0016888)
Link: http://amigo.geneontology.org/amigo/term/GO:0016888
Set type: molecular function

Genes (13):
DICER1, DNA2, DNASE1, DNASE1L1, DNASE1L2, DNASE1L3, ENDOV, FAN1, FEN1, SLX4, TATDN1, TATDN2, TATDN3
